Organism: Homo sapiens
Source: Harmonizome dataset Rummagene Transcription Factor Associations 2026
Set type: transcription factor
Association: gene-transcription factor associations from automated text-mining of biomedical literature
Measurement: association by text-mining

Genes (75):
ACER3, ACOXL, ADARB2, AJAP1, ATP8A1, BRINP2, CACNA2D3, CHD5, CHD7, CNTN6, CUX2, DACH1, DCLK3, DNER, ERBB4, EVI5, FDPS, FNDC3A, GABRG3, GAD1, GDA, GPR137B, GREM2, GRIK3, HDAC9,
HECW2, HIVEP2, HLF, INPP4B, ITGA6, JAK1, KCNH5, KIRREL3, LAMA3, LRRN1, MGAT5, MSI2, MTCL1, NDST3, NECTIN3, NETO1, NPPC, NRP1, NRXN3, NTN1, NXPH1, NYAP2, PARD3B, PDE4D, PDZRN3,
PKNOX2, PLD1, PRKG1, PTK7, RBMS3, RCAN1, RIT2, ROR1, RORB, RPS6KA3, SEMA3E, SEMA6D, SEZ6L, SGCD, SLC24A4, SLC7A2, STC1, SYNPR, SYT6, THRB, TOX3, TRPM3, VAV3, WSB1, XKR4

Gene list: PMC11801220-NIHMS2038999-supplement-15.xlsx-Exc-SKOR2-gene_SKOR2
Study: PMC11801220
